# CAL51

Organism: Homo sapiens
Source: Harmonizome dataset CCLE Cell Line Gene Mutation Profiles
Set type: cell line
Association: gene-cell line associations by mutation of gene in cell line
Measurement: gene mutation by hybrid capture sequencing

Genes (137):
- SUFU (SUFU negative regulator of hedgehog signaling)
- PLPP5 (phospholipid phosphatase 5)
- ALPK1 (alpha kinase 1)
- DST (dystonin)
- PIK3C2G (phosphatidylinositol-4-phosphate 3-kinase catalytic subunit type 2 gamma)
- CCDC170 (coiled-coil domain containing 170)
- ERBB3 (erb-b2 receptor tyrosine kinase 3)
- KAT6B (lysine acetyltransferase 6B)
- CHEK1 (checkpoint kinase 1)
- CACNB2 (calcium voltage-gated channel auxiliary subunit beta 2)
- ZBTB16 (zinc finger and BTB domain containing 16)
- RBL2 (RB transcriptional corepressor like 2)
- ROR2 (ROR family WNT receptor 2)
- TLR3 (toll like receptor 3)
- RIPK1 (receptor interacting serine/threonine kinase 1)
- MAML3 (mastermind like transcriptional coactivator 3)
- RECQL4 (RecQ like helicase 4)
- DTX1 (deltex E3 ubiquitin ligase 1)
- DACH1 (dachshund family transcription factor 1)
- NUMA1 (nuclear mitotic apparatus protein 1)
- ABL2 (ABL proto-oncogene 2, non-receptor tyrosine kinase)
- ZFYVE9 (zinc finger FYVE-type containing 9)
- MAP2K6 (mitogen-activated protein kinase kinase 6)
- MYH10 (myosin heavy chain 10)
- RPL22 (ribosomal protein L22)
- DIP2C (DIP2 acetate--CoA ligase C (putative))
- SP1 (Sp1 transcription factor)
- RAC1 (Rac family small GTPase 1)
- TP63 (tumor protein p63)
- VEGFC (vascular endothelial growth factor C)
- AFF3 (ALF transcription elongation factor 3)
- TAOK3 (TAO kinase 3)
- ADAM28 (ADAM metallopeptidase domain 28)
- RCBTB2 (RCC1 and BTB domain containing protein 2)
- MN1 (MN1 proto-oncogene, transcriptional regulator)
- BCR (BCR activator of RhoGEF and GTPase)
- PRKAR1A (protein kinase cAMP-dependent type I regulatory subunit alpha)
- NEK3 (NIMA related kinase 3)
- ADGRG4 (adhesion G protein-coupled receptor G4)
- CNTN6 (contactin 6)
- HNF1A (HNF1 homeobox A)
- EIF4E (eukaryotic translation initiation factor 4E)
- PRAME (PRAME nuclear receptor transcriptional regulator)
- NPR1 (natriuretic peptide receptor 1)
- PRKAA2 (protein kinase AMP-activated catalytic subunit alpha 2)
- PRDM16 (PR/SET domain 16)
- PTEN (phosphatase and tensin homolog)
- PRKD3 (protein kinase D3)
- PIK3CA (phosphatidylinositol-4,5-bisphosphate 3-kinase catalytic subunit alpha)
- ALPK2 (alpha kinase 2)
- CLK1 (CDC like kinase 1)
- AAK1 (AP2 associated kinase 1)
- EPHB6 (EPH receptor B6)
- TTN (titin)
- CDK16 (cyclin dependent kinase 16)
- NCAM1 (neural cell adhesion molecule 1)
- PCM1 (pericentriolar material 1)
- NSD1 (nuclear receptor binding SET domain protein 1)
- ILK (integrin linked kinase)
- ARHGEF7 (Rho guanine nucleotide exchange factor 7)
- CHD8 (chromodomain helicase DNA binding protein 8)
- JAK1 (Janus kinase 1)
- MTCL1 (microtubule crosslinking factor 1)
- TAF1 (TATA-box binding protein associated factor 1)
- TGFBR2 (transforming growth factor beta receptor 2)
- NR1H2 (nuclear receptor subfamily 1 group H member 2)
- STK31 (serine/threonine kinase 31)
- HDAC4 (histone deacetylase 4)
- ITGA10 (integrin subunit alpha 10)
- TPO (thyroid peroxidase)
- LRRC2 (leucine rich repeat containing 2)
- CLK3 (CDC like kinase 3)
- RPS6KA5 (ribosomal protein S6 kinase A5)
- LATS2 (large tumor suppressor kinase 2)
- MYH9 (myosin heavy chain 9)
- MAF (MAF bZIP transcription factor)
- MCF2 (MCF.2 cell line derived transforming sequence)
- EPHA6 (EPH receptor A6)
- STIL (STIL centriolar assembly protein)
- CHD1 (chromodomain helicase DNA binding protein 1)
- MAPKAPK3 (MAPK activated protein kinase 3)
- CDKL3 (cyclin dependent kinase like 3)
- MECOM (MDS1 and EVI1 complex locus)
- PAX3 (paired box 3)
- GUCY2C (guanylate cyclase 2C)
- MARK2 (microtubule affinity regulating kinase 2)
- MYO3A (myosin IIIA)
- ADGRB3 (adhesion G protein-coupled receptor B3)
- TTBK1 (tau tubulin kinase 1)
- TMEM123 (transmembrane protein 123)
- PTCH1 (patched 1)
- TGFB2 (transforming growth factor beta 2)
- ITPR2 (inositol 1,4,5-trisphosphate receptor type 2)
- PEX5L (peroxisomal biogenesis factor 5 like)
- PPM1E (protein phosphatase, Mg2+/Mn2+ dependent 1E)
- OMD (osteomodulin)
- ADAM17 (ADAM metallopeptidase domain 17)
- ARID1A (AT-rich interaction domain 1A)
- LAMP1 (lysosome associated membrane protein 1)
- PLK2 (polo like kinase 2)
- NIPBL (NIPBL cohesin loading factor)
- PRKDC (protein kinase, DNA-activated, catalytic subunit)
- CNTRL (centriolin)
- ACACA (acetyl-CoA carboxylase alpha)
- EPHA1 (EPH receptor A1)
- MAPK14 (mitogen-activated protein kinase 14)
- FLI1 (Fli-1 proto-oncogene, ETS transcription factor)
- IRS1 (insulin receptor substrate 1)
- BMI1 (BMI1 proto-oncogene, polycomb ring finger)
- KLK7 (kallikrein related peptidase 7)
- CSPP1 (centrosome and spindle pole associated protein 1)
- PREX2 (phosphatidylinositol-3,4,5-trisphosphate dependent Rac exchange factor 2)
- FBN1 (fibrillin 1)
- NRBP1 (nuclear receptor binding protein 1)
- NTRK1 (neurotrophic receptor tyrosine kinase 1)
- MYO18B (myosin XVIIIB)
- CXCL12 (C-X-C motif chemokine ligand 12)
- GRIA3 (glutamate ionotropic receptor AMPA type subunit 3)
- LAMA1 (laminin subunit alpha 1)
- SACS (sacsin molecular chaperone)
- STK25 (serine/threonine kinase 25)
- PTPRU (protein tyrosine phosphatase receptor type U)
- FBN2 (fibrillin 2)
- MAP3K1 (mitogen-activated protein kinase kinase kinase 1)
- ADCK1 (aarF domain containing kinase 1)
- EXT1 (exostosin glycosyltransferase 1)
- FN1 (fibronectin 1)
- CDK11B (cyclin dependent kinase 11B)
- MAP2K4 (mitogen-activated protein kinase kinase 4)
- MAP3K14 (mitogen-activated protein kinase kinase kinase 14)
- MYLK (myosin light chain kinase)
- FLNA (filamin A)
- ZAP70 (zeta chain of T cell receptor associated protein kinase 70)
- OBSCN (obscurin, cytoskeletal calmodulin and titin-interacting RhoGEF)
- PDGFRA (platelet derived growth factor receptor alpha)
- NR3C1 (nuclear receptor subfamily 3 group C member 1)
- CTNNB1 (catenin beta 1)
